Organism: Drosophila melanogaster
Source: Gene Ontology annotations
Aspect: biological process
Evidence codes: IBA biological aspect of ancestor; IDA direct assay; IEA electronic annotation; IMP mutant phenotype; ISS sequence or structural similarity; NAS non-traceable author statement

Genes annotated directly (15):
- gammaTub23C (gamma-Tubulin at 23C): involved in, NAS PMID:10037793; IDA PMID:11134079; IMP PMID:16546079; NAS PMID:18003974; 3 more
- gammaTub37C (gamma-Tubulin at 37C): involved in, NAS PMID:10037793; NAS PMID:18003974; IEA; IBA
- Grip128 (Grip128): involved in, NAS PMID:18003974; IEA; IBA
- Grip163 (Grip163): involved in, NAS PMID:18003974; IEA; IBA
- Grip71 (Grip71): involved in, NAS PMID:18003974; IDA PMID:30087124; IBA
- Grip75 (Grip75): involved in, NAS PMID:10562286; NAS PMID:18003974; IEA; IBA
- Grip84 (Gamma-tubulin ring protein 84): involved in, IDA PMID:10037793; NAS PMID:10037793; IDA PMID:11134079; NAS PMID:18003974; 2 more
- Grip91 (Gamma-tubulin ring protein 91): involved in, IDA PMID:10037793; NAS PMID:10037793; IDA PMID:11134079; NAS PMID:18003974; 2 more
- msd1 (mitotic spindle density 1): involved in, IDA PMID:19684111
- nudE (nudE): involved in, IBA
- Plp (Pericentrin-like protein): involved in, IDA PMID:14565985; IBA
- sub (subito): involved in, IDA PMID:30087124
- t-Grip128 (testis-specific gamma-tubulin ring protein 128): involved in, NAS PMID:34660584; IBA
- t-Grip84 (testis-specific gamma-tubulin ring protein 84): involved in, NAS PMID:34660584; IEA; IBA
- t-Grip91 (testis-specific gamma-tubulin ring protein 91): involved in, NAS PMID:34660584; IBA

Genes annotated directly: involved in, ISS (4):
- CG17450 (uncharacterized protein)
- CG3085 (uncharacterized protein)
- CG32819 (uncharacterized protein)
- CG32820 (uncharacterized protein)

Complexes and other annotated entities (3):
- Gamma-tubulin ring complex: involved in, NAS PMID:18003974
- Testis-specific gamma-tubulin ring complex: involved in, NAS PMID:34660584
- Gamma-tubulin small complex: involved in, NAS PMID:10037793

Further genes annotated to more specific terms (10):
asp, dgt2, dgt3, dgt4, dgt5, dgt6, msd5, Mzt1, polo, wac

GO term: microtubule nucleation
The process in which tubulin alpha-beta heterodimers begin aggregation to form an oligomeric tubulin structure (a microtubule seed). Microtubule nucleation is the initiating step in the formation of a microtubule in the absence of any existing microtubules ('de novo' microtubule formation).
Identifier: GO:0007020
Parent terms: is a microtubule cytoskeleton organization; part of microtubule polymerization
Child terms with annotated genes: microtubule nucleation by microtubule organizing center (3); mitotic spindle-templated microtubule nucleation (15)
